STX7
Homo sapiens, miEAA, NPInter mature

microRNAs (53):
hsa-miR-10a-3p, hsa-miR-10b-3p, hsa-miR-1228-3p, hsa-miR-124-3p, hsa-miR-1264, hsa-miR-128-3p, hsa-miR-1323, hsa-miR-141-3p, hsa-miR-142-3p, hsa-miR-143-3p, hsa-miR-144-3p, hsa-miR-148a-3p, hsa-miR-148b-3p, hsa-miR-152-3p, hsa-miR-155-3p, hsa-miR-16-1-3p, hsa-miR-193b-3p, hsa-miR-2113, hsa-miR-300, hsa-miR-3065-3p, hsa-miR-3074-3p, hsa-miR-30a-3p, hsa-miR-30b-3p, hsa-miR-30c-1-3p, hsa-miR-30d-3p,
hsa-miR-30e-3p, hsa-miR-3121-3p, hsa-miR-3156-5p, hsa-miR-32-3p, hsa-miR-329-3p, hsa-miR-340-5p, hsa-miR-361-3p, hsa-miR-362-3p, hsa-miR-410-3p, hsa-miR-4270, hsa-miR-4291, hsa-miR-495-3p, hsa-miR-501-3p, hsa-miR-515-3p, hsa-miR-542-3p, hsa-miR-545-3p, hsa-miR-548l, hsa-miR-548n, hsa-miR-548o-3p, hsa-miR-548p, hsa-miR-5688, hsa-miR-588, hsa-miR-590-3p, hsa-miR-597-5p, hsa-miR-6835-3p,
hsa-miR-708-3p, hsa-miR-802, hsa-miR-944
